Set: SMAD9
Species: Homo sapiens
Database: Harmonizome dataset Pathway Commons Protein-Protein Interactions
Description: SMAD family member 9. The protein encoded by this gene is a member of the SMAD family, which transduces signals from TGF-beta family members. The encoded protein is activated by bone morphogenetic proteins and interacts with SMAD4. Two transcript variants encoding different isoforms have been found for this gene.[provided by RefSeq, Jan 2010] (NCBI Entrez Gene Database, 4093)
Link: http://www.ncbi.nlm.nih.gov/gene/4093
Set type: interacting protein
Association: protein-protein associations from low-throughput or high-throughput protein-protein interaction data
Measurement: association by data aggregation

Genes (185):
AP2A1, ACVR2B, TLL2, TINAGL1, PPARD, UBE2D3, MCM3AP, ACTB, SMURF2, DNAJC7, PIR, AFF1, ZNF587B, TRIM29, KDM1A, LEFTY1, MTMR10, ASH2L, BMP8A, BMP2, TRIP12, SMAD2, RFX1, HJV, UBA6,
BMP1, MBD1, QARS, CHPF, DKK1, NODAL, GDF9, GDF3, LMO4, CPXM2, SECISBP2, DST, SMURF1, CAV1, SMAD4, GDF5, ZNF587, BMP8B, UBQLN1, KMT2D, TWNK, SMAD6, UNC45A, CEP135, RGMB,
PRMT6, BMPR1A, MAN1C1, MGAT1, ACVR2A, PNPLA2, ARID1B, INHBB, CXXC5, PABPC4, GRN, FTL, PHKA2, TGFB3, ARHGAP9, TGFB1, RUBCN, MAN2B1, BMP4, AMHR2, MAPK14, TOB1, BMPR1B, BMP7, ABTB1,
CSNK2B, BMP10, XAB2, BMPR2, GDF2, SF3B1, CYP11A1, ACVR1B, CTR9, LEMD3, SMAD3, RMND5A, AMH, BTG2, PAPPA, GDF7, GDF11, LNPEP, ACVR1, DSTN, TGFBR1, SVEP1, ERVV-1, RANBP9, SKIC3,
PPP2R5E, MTMR11, INHBE, UBE3A, NOTCH1, PSAP, ZNF8, SMAD7, ZNF592, TBCD, TLL1, FN1, HEY1, SMG1, VPS8, ZNF83, LRP5, SNRNP70, TGFB2, RRBP1, HUWE1, ZSCAN4, TERF1, BMP15, GDF15,
EIF3E, KAT2A, RGMA, KAT2B, PPP1CA, MAN1A2, RNF123, GDNF, HEYL, FLI1, EVC2, INHBA, MSTN, GDF1, GDF10, YWHAQ, PLEC, CEP126, ARNT, ACVR1C, OTUB1, UBE2D1, MACO1, EIF3C, SPTBN1,
UBQLN4, BAZ1A, PPM1A, ZNF557, METAP1, EIF3F, PELP1, DNAJA3, ZNF484, ASB2, ENG, TGFBR2, BMP6, BMP3, ACVRL1, EXPH5, CAMSAP1, E4F1, LEFTY2, GDF6, CLPB, ZFYVE9, KDM6A, BMP5, STAG1,
HMGA2, VCPIP1, UBC, PKP2, NAGK, ZEB2, SIL1, PSMD8, INHBC, DIAPH3
